# abnormal mesenchyme morphology

Organism: Mus musculus
Source: Mouse Genome Informatics, Mammalian Phenotype annotations of single-gene genotypes

any structural anomaly of the loosely packed, unspecialized cells that derive mostly from the mesoderm and contribute to connective tissue, bone, cartilage and circulatory and lymphatic systems

Genes whose perturbation gives this phenotype (14):
- crn (cranioschisis): crn/crn PMID:6391574
- Commd1 (COMM domain containing 1): Commd1<tm1Bvds>/Commd1<tm1Bvds> PMID:17371845
- Lemd2 (LEM domain containing 2): Lemd2<Gt(DD0639)Wtsi>/Lemd2<Gt(DD0639)Wtsi> PMID:25790465
- Wnt5a (WNT family member 5A): Wnt5a<tm1Amc>/Wnt5a<tm1Amc> PMID:24091014
- Wt1 (WT1 transcription factor): Wt1<tm1Jae>/Wt1<tm1Jae> PMID:27642710
- Hectd1 (HECT domain E3 ubiquitin protein ligase 1): Hectd1<opm>/Hectd1<opm> PMID:9636176
- Smad1 (SMAD family member 1): Smad1<tm1Tako>/Smad1<tm1Tako> PMID:12351174
- Pdgfra (platelet derived growth factor receptor, alpha polypeptide): Pdgfra<tm12.1Sor>/Pdgfra<+> PMID:19217431
- Gjb2 (gap junction protein, beta 2): Gjb2<tm3.2(Gjb1)Kwi>/Gjb2<+> PMID:21807945
- Pkn2 (protein kinase N2): Pkn2<tm1a(KOMP)Wtsi>/Pkn2<tm1a(KOMP)Wtsi> PMID:26774483
- Rev3l (REV3 like, DNA directed polymerase zeta catalytic subunit): Rev3l<tm1Rwd>/Rev3l<tm1Rwd> PMID:11050392
- Slc31a1 (solute carrier family 31, member 1): Slc31a1<tm1Djt>/Slc31a1<tm1Djt> PMID:11391005
- Trp53 (transformation related protein 53): Trp53<tm1Tyj>/Trp53<tm1.1Umol> PMID:23538418
- Elf5 (E74-like factor 5): Elf5<tm1Plp>/Elf5<tm1Plp> PMID:15829518

Further genes annotated to more specific terms (63):
Rspo2, Tbx6, Epb41l5, Kdm2b, Hif1a, Vcl, Kmt2a, Vax1, Fuz, Alx1, Med12, Bmp4, Dync2li1, Aldh1a3, Glmn, Mesp2, Mapk7, Exoc4, Supt20, Alx3, Pmm2, Atp2c1, Hira, Rtel1, Tcf15,
Mib1, Cfl1, Msgn1, Fgfr1, Arl6, Poglut1, Stk11, Has2, Hyal2, Fn1, Itga5, Ptk2, Fbxl19, G6pdx, Ddx11, Mesp1, Drap1, Gt(ROSA)26Sor, Nckap1, am, Nup133, Prdm1, Foxa2, Mixl1, Mecom,
Ski, Lrp6, Sox10, Adam10, Ovol2, Ttn, Zfp568, Prkar1a, Dll1, Kat2a, Dact1, Dll3, Pdpk1

Identifier: MP:0006301
Parent terms: is a abnormal embryonic tissue morphology
Child terms with annotated genes: abnormal paraxial mesoderm morphology (36); abnormal head mesenchyme morphology (36)
